GO term: L-amino acid transmembrane transporter activity
Species: Gallus gallus
Database: Gene Ontology annotations
Description: Enables the transfer of an L-amino acid from one side of a membrane to the other. L-amino acids are the L-enantiomers of amino acids.
Identifier: GO:0015179
Parent terms: is a amino acid transmembrane transporter activity; is a carboxylic acid transmembrane transporter activity
Child terms with annotated genes: L-ornithine transmembrane transporter activity (4); L-histidine transmembrane transporter activity (3); L-tyrosine transmembrane transporter activity (2); L-glutamate transmembrane transporter activity (11); L-alanine transmembrane transporter activity (2); L-asparagine transmembrane transporter activity (1); L-aspartate transmembrane transporter activity (4); L-cystine transmembrane transporter activity (3); L-glutamine transmembrane transporter activity (3); L-isoleucine transmembrane transporter activity (1); L-lysine transmembrane transporter activity (7); L-leucine transmembrane transporter activity (3); L-methionine transmembrane transporter activity (1); L-phenylalanine transmembrane transporter activity (3); L-proline transmembrane transporter activity (3); L-serine transmembrane transporter activity (2); L-threonine transmembrane transporter activity (1); L-tryptophan transmembrane transporter activity (4); L-cysteine transmembrane transporter activity (3); L-hydroxyproline transmembrane transporter activity (1); L-arginine transmembrane transporter activity (8); L-kynurenine transmembrane transporter activity (1)
Aspect: molecular function
Evidence codes: IBA biological aspect of ancestor; IEA electronic annotation

Genes annotated directly (5):
- SLC7A5 (solute carrier family 7 member 5): enables, IBA; IEA
- SLC3A1 (solute carrier family 3 member 1): enables, IEA
- SLC1A4 (solute carrier family 1 member 4): enables, IEA
- SLC43A2 (solute carrier family 43 member 2): enables, IBA; IEA
- CTNS (cystinosin, lysosomal cystine transporter): enables, IEA

Genes annotated directly: enables, IBA (9):
SLC38A11 SLC38A8 LOC421965 SLC7A13 SLC7A10 SLC38A10 CGTL SLC38A4 SLC7A7

Further genes annotated to more specific terms (28):
LACAAT2L, LOC428322, MFSD12, PQLC2, SFXN3, SLC15A4, SLC16A10, SLC16A2, SLC17A8, SLC1A1, SLC1A2, SLC1A3, SLC1A7, SLC25A12, SLC25A22, SLC25A29, SLC36A4, SLC38A1, SLC38A2, SLC38A6, SLC6A20, SLC7A1, SLC7A11, SLC7A2, SLC7A3,
SLC7A4, SLC7A6, SLC7A9
